Relations of Homo sapiens GFRAL in curated interaction databases, through Pathway Commons

GFRAL interacts with GDF15 (IntAct) [PMID 28953886]; NFX1 (BioGRID) [PMID 31059266]; RNF123 (BioGRID) [PMID 29676528].